Relations of Homo sapiens RALGAPB in curated interaction databases, through Pathway Commons

RALGAPB interacts with AP2B1 (BioGRID) [PMID 33961781, 34079125]; BTRC (IntAct/BioGRID) [PMID 28514442, 33961781]; CAMK2A (IntAct/BioGRID) [PMID 32707033]; CDC42 (BioGRID) [PMID 31871319]; CFTR (IntAct) [PMID 36012204]; DHX15 (IntAct) [PMID 24814574]; DLG3 (BioGRID) [PMID 33961781]; DNAJC5 (BioGRID) [PMID 33957083]; DND1 (IntAct/BioGRID) [PMID 26186194, 28514442, 33961781]; DPH7 (IntAct/BioGRID) [PMID 28514442, 33961781]; EEF1A1 (IntAct) [PMID 24814574]; ESR1 (IntAct/BioGRID) [PMID 31527615]; ESR2 (BioGRID) [PMID 29509190]; FBXW7 (BioGRID) [PMID 33658012]; GFOD1 (IntAct/BioGRID) [PMID 26186194, 28514442, 33961781]; GOLGA2 (IntAct) [PMID 24814574]; GOPC (IntAct/BioGRID) [PMID 32296183]; HNRNPL (BioGRID) [PMID 28611215]; HSPA1A (IntAct) [PMID 24814574]; HSPA1B (IntAct) [PMID 24814574]; IRGM (BioGRID) [PMID 33961781]; KCNK3 (IntAct) [PMID 36012204]; LAMP1 (IntAct/BioGRID) [PMID 29568061, 34079125]; LAMP2 (BioGRID) [PMID 34079125]; LAMP3 (BioGRID) [PMID 34079125].
RALGAPB interacts with LINC01587 (BioGRID) [PMID 28514442, 33961781]; MEA1 (BioGRID) [PMID 33961781]; MFAP5 (BioGRID) [PMID 33961781]; NEURL4 (IntAct) [PMID 29426014]; NKIRAS2 (IntAct/BioGRID) [PMID 28514442, 33961781]; NTRK1 (BioGRID) [PMID 25921289]; PARP3 (BioGRID) [PMID 33961781]; PFN1 (BioGRID) [PMID 34079125]; PLEKHA4 (BioGRID) [PMID 31091453]; PLEKHG7 (IntAct/BioGRID) [PMID 28514442, 33961781]; PTPRH (IntAct/BioGRID) [PMID 27880917]; RAB11A (IntAct/BioGRID) [PMID 29568061, 34079125]; RAB4A (BioGRID) [PMID 34079125]; RAB9A (BioGRID) [PMID 34079125]; RAC1 (BioGRID) [PMID 31871319]; RAC3 (BioGRID) [PMID 31871319]; RALGAPA1 (IntAct) [PMID 24814574]; RALGAPA2 (IntAct) [PMID 24814574]; RHOA (BioGRID) [PMID 31871319]; RHOB (BioGRID) [PMID 31871319, 34079125]; RHOD (BioGRID) [PMID 31871319]; RHOF (BioGRID) [PMID 31871319]; RHOG (BioGRID) [PMID 31871319]; RHOH (BioGRID) [PMID 31871319]; RHOJ (BioGRID) [PMID 31871319].
RALGAPB interacts with RHOQ (BioGRID) [PMID 31871319]; RHOU (BioGRID) [PMID 31871319]; RHOV (BioGRID) [PMID 31871319]; RND2 (BioGRID) [PMID 31871319]; SDC3 (BioGRID) [PMID 27880917]; SERPINB2 (IntAct/BioGRID) [PMID 28514442, 33961781]; SGIP1 (BioGRID) [PMID 33961781]; SLMAP (IntAct/BioGRID) [PMID 24255178]; SRC (IntAct) [PMID 17474147]; STX6 (BioGRID) [PMID 34079125]; STX7 (BioGRID) [PMID 34079125]; TGOLN2 (IntAct/BioGRID) [PMID 29568061]; TIPARP (BioGRID) [PMID 35439318]; TMEM74 (BioGRID) [PMID 33961781]; TRIM67 (BioGRID) [PMID 36215168]; TUBA1A (IntAct) [PMID 24814574]; TUBB (IntAct) [PMID 24814574]; VIRMA (BioGRID) [PMID 29507755]; YWHAB (IntAct/BioGRID) [PMID 36931259]; YWHAE (BioGRID) [PMID 35271311]; YWHAG (IntAct/BioGRID) [PMID 36931259]; YWHAH (IntAct/BioGRID) [PMID 36931259]; YWHAZ (BioGRID) [PMID 35271311].